ventral nucleus of ventral telencephalon
Danio rerio, FishEnrichr library Phenotype GeneRIF

Set type: genes linked to the term through PubMed papers that mention both

Genes (9):
ucn1, crhb, anos1b, kiss1, adcyap1b, slc6a5, anos1a, adcyap1a, kiss2
